Organism: Mus musculus
Source: miEAA, GO Annotations indirect mature

microRNAs (3):
mmu-miR-3064-5p, mmu-miR-5113, mmu-miR-3085-3p

microRNA set: zinc chaperone activity (GO:0140827)
